Relations of Homo sapiens KLKB1 in curated interaction databases, through Pathway Commons

KLKB1 interacts with CALR (BioGRID) [PMID 10508608]; CNOT2 (IntAct/BioGRID) [PMID 28514442]; EIF2B4 (IntAct) [PMID 32814053]; F12 (HPRD) [PMID 3521732]; FBN2 (BioGRID) [PMID 33961781]; GPHN (IntAct/BioGRID) [PMID 28514442, 33961781]; HGF (HPRD) [PMID 12372819]; HGFAC (HPRD) [PMID 8226803]; HLA-A (BioGRID) [PMID 12047747]; HLA-B (BioGRID) [PMID 10508608, 12047747]; IGF1 (HPRD) [PMID 10226805]; IGFBP3 (HPRD) [PMID 10226805]; KNG1 (BioGRID/HPRD) [PMID 291905, 7686159, 7944388, 10464316]; MST1 (HPRD) [PMID 10068459]; NCAPH (IntAct/BioGRID) [PMID 28514442, 33961781]; NID2 (BioGRID) [PMID 33961781]; NME4 (IntAct) [PMID 32814053]; NPHP1 (IntAct) [PMID 32814053]; PDIA3 (BioGRID) [PMID 10508608]; PRMT5 (IntAct) [PMID 32814053]; PSMD9 (IntAct) [PMID 32814053]; SERPINA5 (BioGRID/HPRD) [PMID 2551064, 11864713]; SLFN12 (IntAct) [PMID 32814053]; SNX12 (IntAct) [PMID 32814053]; TAPBP (BioGRID) [PMID 10508608].
KLKB1 interacts with TFPI2 (HPRD) [PMID 8555184]; TGOLN2 (IntAct) [PMID 32814053]; TMEM185A (IntAct) [PMID 32814053]; TOR3A (BioGRID) [PMID 33961781]; TRADD (IntAct/BioGRID) [PMID 30561431]; VKORC1L1 (IntAct) [PMID 32814053]; ZBTB1 (IntAct/BioGRID) [PMID 28514442, 33961781].